Gene set: Intellectual disability-facial dysmorphism syndrome due to SETD5 haploinsufficiency ORPHA:404440
Species: Homo sapiens
Database: Enrichr library Orphanet Augmented 2021
Set type: genes associated with a disease
Resource: http://www.orphadata.org/

Genes (101):
GSE1, MDN1, NIPBL, CHD4, EIF4G3, ZNF621, BAZ1B, ARID1A, ZMYM4, RFX7, CELF1, POGZ, PRPF8, TAF1, FNBP4, SYNGAP1, ADNP, WDR27, ZKSCAN8, GATAD2B, SON, SNRNP200, IPO9, KMT2A, GIGYF2,
PRRC2C, ALMS1, SMARCC2, ZNF609, QSER1, RBBP6, USP34, POU2F1, SMARCC1, SPEN, ANKRD11, RBM25, SMG1, BAZ2A, UBN2, FAM193A, KANSL1, LARP1, TRRAP, AFF4, INTS3, PRRC2B, CHD8, DROSHA, GTF2I,
TP53BP1, NKTR, YEATS2, RPRD2, HERC2, ZC3H11A, MLLT10, ANKHD1, TCERG1, EP400, DDX42, BPTF, NCOA6, ILF3, PNN, KMT2D, UBR4, TPR, SUGP2, ATXN2, BCL9, NPEPPS, PUM1, UBXN7, ZNF587,
DYNC1H1, EP300, ACIN1, SFSWAP, ANKRD17, SFPQ, HUWE1, SRSF11, UBR5, CHD6, YLPM1, UBAP2L, NR2C2, SRRM2, GON4L, ZNF318, NCBP3, TNRC6A, WNK1, EMSY, SETD5, GPATCH8, CDK12, SRRM1, SRCAP,
PHACTR4
